UBE2Z (Homo sapiens): relations recorded in MSigDB transcription factor motif sets

UBE2Z has its expression controlled by AR; ELK1; HNF1A; LEF1; MAZ; NR3C1; PAX4; POU1F1; SP1; ZEB1.